Alveolitis, Fibrosing
Homo sapiens, DisGeNET, curated associations

UMLS: C4721507
Class: Disease or Syndrome

Associated genes (83):
- CXCL8 (C-X-C motif chemokine ligand 8): score 0.32; CTD; 2 papers
- FN1 (fibronectin 1): score 0.31; CTD; 1 papers
- IL1B (interleukin 1 beta): score 0.31; CTD; 2 papers
- IL1RN (interleukin 1 receptor antagonist): score 0.31; CTD; 1 papers
- SERPINA1 (serpin family A member 1): score 0.31; CTD; 1 papers
- TNF (tumor necrosis factor): score 0.31; CTD; 5 papers
- ABCA3 (ATP binding cassette subfamily A member 3): score 0.30; CTD; 1 papers
- ACTA2 (actin alpha 2, smooth muscle): score 0.30; CTD; 1 papers
- PARP1 (poly(ADP-ribose) polymerase 1): score 0.30; CTD; 1 papers
- AGT (angiotensinogen): score 0.30; CTD; 2 papers
- AREG (amphiregulin): score 0.30; CTD; 1 papers
- BMP7 (bone morphogenetic protein 7): score 0.30; CTD; 1 papers
- CALCA (calcitonin related polypeptide alpha): score 0.30; CTD; 1 papers
- CAT (catalase): score 0.30; CTD; 1 papers
- CEBPA (CCAAT enhancer binding protein alpha): score 0.30; CTD; 1 papers
- CEBPB (CCAAT enhancer binding protein beta): score 0.30; CTD; 1 papers
- CMA1 (chymase 1): score 0.30; CTD; 1 papers
- CCR3 (C-C motif chemokine receptor 3): score 0.30; CTD; 1 papers
- COL3A1 (collagen type III alpha 1 chain): score 0.30; CTD; 1 papers
- CSF2 (colony stimulating factor 2): score 0.30; CTD; 1 papers
- CSF3 (colony stimulating factor 3): score 0.30; CTD; 1 papers
- CCN2 (cellular communication network factor 2): score 0.30; CTD; 4 papers
- CFD (complement factor D): score 0.30; CTD; 1 papers
- DSP (desmoplakin): score 0.30; CTD; 1 papers
- EDN1 (endothelin 1): score 0.30; CTD; 1 papers
- EGF (epidermal growth factor): score 0.30; CTD; 1 papers
- ELN (elastin): score 0.30; CTD; 2 papers
- FGF1 (fibroblast growth factor 1): score 0.30; CTD; 1 papers
- FGF2 (fibroblast growth factor 2): score 0.30; CTD; 1 papers
- FGF7 (fibroblast growth factor 7): score 0.30; CTD; 1 papers
- MTOR (mechanistic target of rapamycin kinase): score 0.30; CTD; 1 papers
- FYN (FYN proto-oncogene, Src family tyrosine kinase): score 0.30; CTD; 1 papers
- CXCL2 (C-X-C motif chemokine ligand 2): score 0.30; CTD; 1 papers
- HGF (hepatocyte growth factor): score 0.30; CTD; 1 papers
- HMGB1 (high mobility group box 1): score 0.30; CTD; 1 papers
- HMOX1 (heme oxygenase 1): score 0.30; CTD; 1 papers
- IGF1 (insulin like growth factor 1): score 0.30; CTD; 1 papers
- IL4 (interleukin 4): score 0.30; CTD; 2 papers
- IL5 (interleukin 5): score 0.30; CTD; 1 papers
- IL6 (interleukin 6): score 0.30; CTD; 2 papers
- IL12B (interleukin 12B): score 0.30; CTD; 1 papers
- IL13 (interleukin 13): score 0.30; CTD; 1 papers
- LAMB1 (laminin subunit beta 1): score 0.30; CTD; 1 papers
- SMAD7 (SMAD family member 7): score 0.30; CTD; 1 papers
- MECP2 (methyl-CpG binding protein 2): score 0.30; CTD; 1 papers
- MMP2 (matrix metallopeptidase 2): score 0.30; CTD; 1 papers
- MMP9 (matrix metallopeptidase 9): score 0.30; CTD; 1 papers
- NFE2L2 (NFE2 like bZIP transcription factor 2): score 0.30; CTD; 1 papers
- PDGFA (platelet derived growth factor subunit A): score 0.30; CTD; 1 papers
- PDGFB (platelet derived growth factor subunit B): score 0.30; CTD; 1 papers
- PTX3 (pentraxin 3): score 0.30; CTD; 1 papers
- CCL2 (C-C motif chemokine ligand 2): score 0.30; CTD; 3 papers
- CCL3 (C-C motif chemokine ligand 3): score 0.30; CTD; 2 papers
- CCL4 (C-C motif chemokine ligand 4): score 0.30; CTD; 1 papers
- CCL5 (C-C motif chemokine ligand 5): score 0.30; CTD; 1 papers
- CCL11 (C-C motif chemokine ligand 11): score 0.30; CTD; 2 papers
- SKIL (SKI like proto-oncogene): score 0.30; CTD; 1 papers
- SOD1 (superoxide dismutase 1): score 0.30; CTD; 1 papers
- SOD3 (superoxide dismutase 3): score 0.30; CTD; 1 papers
- SPP1 (secreted phosphoprotein 1): score 0.30; CTD; 1 papers
- STAT3 (signal transducer and activator of transcription 3): score 0.30; CTD; 1 papers
- STAT6 (signal transducer and activator of transcription 6): score 0.30; CTD; 1 papers
- TGFA (transforming growth factor alpha): score 0.30; CTD; 1 papers
- TGFB1 (transforming growth factor beta 1): score 0.30; CTD; 7 papers
- TIMP1 (TIMP metallopeptidase inhibitor 1): score 0.30; CTD; 1 papers
- ADIPOQ (adiponectin, C1Q and collagen domain containing): score 0.30; CTD; 1 papers
- FAM13A (family with sequence similarity 13 member A): score 0.30; CTD; 1 papers
- GREM1 (gremlin 1, DAN family BMP antagonist): score 0.30; CTD; 1 papers
- CYSLTR2 (cysteinyl leukotriene receptor 2): score 0.30; CTD; 1 papers
- MIR101-1 (microRNA 101-1): score 0.30; CTD; 1 papers
- MIR10A (microRNA 10a): score 0.30; CTD; 1 papers
- MIR122 (microRNA 122): score 0.30; CTD; 1 papers
- MIR125A (microRNA 125a): score 0.30; CTD; 1 papers
- MIR140 (microRNA 140): score 0.30; CTD; 1 papers
- MIR200C (microRNA 200c): score 0.30; CTD; 2 papers
- MIR26B (microRNA 26b): score 0.30; CTD; 1 papers
- MIR29C (microRNA 29c): score 0.30; CTD; 1 papers
- MIR30A (microRNA 30a): score 0.30; CTD; 1 papers
- MIR326 (microRNA 326): score 0.30; CTD; 1 papers
- MIR345 (microRNA 345): score 0.30; CTD; 1 papers
- MIR378A (microRNA 378a): score 0.30; CTD; 1 papers
- MIR425 (microRNA 425): score 0.30; CTD; 1 papers
- CCR2 (C-C motif chemokine receptor 2): score 0.30; CTD; 1 papers
